Congenital cataract microcornea with corneal opacity ORPHA:289499
Homo sapiens, Enrichr library Orphanet Augmented 2021

Set type: genes associated with a disease
Resource: http://www.orphadata.org/

Genes (102):
- CASKIN2 (CASK interacting protein 2)
- TMEM47 (transmembrane protein 47)
- AADAT (aminoadipate aminotransferase)
- MAP1B (microtubule associated protein 1B)
- DAB2IP (DAB2 interacting protein)
- EGFR (epidermal growth factor receptor)
- TEAD1 (TEA domain transcription factor 1)
- COL12A1 (collagen type XII alpha 1 chain)
- FJX1 (four-jointed box kinase 1)
- FERMT2 (FERM domain containing kindlin 2)
- GPR161 (G protein-coupled receptor 161)
- SCARA3 (scavenger receptor class A member 3)
- FSTL1 (follistatin like 1)
- ARHGAP39 (Rho GTPase activating protein 39)
- COL4A2 (collagen type IV alpha 2 chain)
- CAP2 (cyclase associated actin cytoskeleton regulatory protein 2)
- CPE (carboxypeptidase E)
- EFNB3 (ephrin B3)
- GLI2 (GLI family zinc finger 2)
- PTPRF (protein tyrosine phosphatase receptor type F)
- SERTAD4 (SERTA domain containing 4)
- ADAMTS15 (ADAM metallopeptidase with thrombospondin type 1 motif 15)
- LIFR (LIF receptor subunit alpha)
- TSPAN6 (tetraspanin 6)
- SHROOM3 (shroom family member 3)
- PLS3 (plastin 3)
- TUSC3 (tumor suppressor candidate 3)
- NLGN2 (neuroligin 2)
- GLI3 (GLI family zinc finger 3)
- LRIG3 (leucine rich repeats and immunoglobulin like domains 3)
- CCN1 (cellular communication network factor 1)
- SLC16A2 (solute carrier family 16 member 2)
- TRAM1L1 (translocation associated membrane protein 1 like 1)
- NR2F1 (nuclear receptor subfamily 2 group F member 1)
- MARK1 (microtubule affinity regulating kinase 1)
- RBFOX2 (RNA binding fox-1 homolog 2)
- COL5A1 (collagen type V alpha 1 chain)
- GPC6 (glypican 6)
- MYO1B (myosin IB)
- BCAR1 (BCAR1 scaffold protein, Cas family member)
- LAMB1 (laminin subunit beta 1)
- MID1 (midline 1)
- LYPD6 (LY6/PLAUR domain containing 6)
- GPR176 (G protein-coupled receptor 176)
- NUAK1 (NUAK family kinase 1)
- RND3 (Rho family GTPase 3)
- COL4A5 (collagen type IV alpha 5 chain)
- APBB2 (amyloid beta precursor protein binding family B member 2)
- MAGI1 (membrane associated guanylate kinase, WW and PDZ domain containing 1)
- KIF7 (kinesin family member 7)
- KCNIP3 (potassium voltage-gated channel interacting protein 3)
- GPX8 (glutathione peroxidase 8 (putative))
- LIMCH1 (LIM and calponin homology domains 1)
- SNX7 (sorting nexin 7)
- PARVA (parvin alpha)
- ENAH (ENAH actin regulator)
- FIGN (fidgetin, microtubule severing factor)
- SH3BP4 (SH3 domain binding protein 4)
- YAP1 (Yes1 associated transcriptional regulator)
- GNG12 (G protein subunit gamma 12)
- MEX3A (mex-3 RNA binding family member A)
- SEZ6L2 (seizure related 6 homolog like 2)
- ADGRL2 (adhesion G protein-coupled receptor L2)
- CDR2L (cerebellar degeneration related protein 2 like)
- SEMA3F (semaphorin 3F)
- ARHGEF17 (Rho guanine nucleotide exchange factor 17)
- EFNB2 (ephrin B2)
- NFATC4 (nuclear factor of activated T cells 4)
- GPR37 (G protein-coupled receptor 37)
- DDAH1 (dimethylarginine dimethylaminohydrolase 1)
- GPC1 (glypican 1)
- NXN (nucleoredoxin)
- COL4A1 (collagen type IV alpha 1 chain)
- CD276 (CD276 molecule)
- LARP6 (La ribonucleoprotein 6, translational regulator)
- EPB41L1 (erythrocyte membrane protein band 4.1 like 1)
- TBC1D16 (TBC1 domain family member 16)
- TMEM132A (transmembrane protein 132A)
- TEAD2 (TEA domain transcription factor 2)
- PCGF2 (polycomb group ring finger 2)
- NCKAP1 (NCK associated protein 1)
- ANTXR1 (ANTXR cell adhesion molecule 1)
- ATOH7 (atonal bHLH transcription factor 7)
- MFAP2 (microfibril associated protein 2)
- CHST3 (carbohydrate sulfotransferase 3)
- SYDE1 (synapse defective Rho GTPase activating protein 1)
- OBSL1 (obscurin like cytoskeletal adaptor 1)
- MEIS3 (Meis homeobox 3)
- MPDZ (multiple PDZ domain crumbs cell polarity complex component)
- FKBP10 (FKBP prolyl isomerase 10)
- KIRREL1 (kirre like nephrin family adhesion molecule 1)
- AMOTL2 (angiomotin like 2)
- ADAMTS7 (ADAM metallopeptidase with thrombospondin type 1 motif 7)
- ADCY6 (adenylate cyclase 6)
- PXDN (peroxidasin)
- GLRB (glycine receptor beta)
- TJP1 (tight junction protein 1)
- SMARCA1 (SNF2 related chromatin remodeling ATPase 1)
- TENM3 (teneurin transmembrane protein 3)
- HSPA12A (heat shock protein family A (Hsp70) member 12A)
- PFN2 (profilin 2)
- PTPN21 (protein tyrosine phosphatase non-receptor type 21)
